Organism: Mus musculus
Source: Enrichr library MGI Mammalian Phenotype Level 4 2024
Set type: genes associated with a phenotype
Resource: http://www.informatics.jax.org/

Genes (17):
- Cacna1a (calcium channel, voltage-dependent, P/Q type, alpha 1A subunit)
- Cers1 (ceramide synthase 1)
- Clp1 (CLP1, cleavage and polyadenylation factor I subunit)
- Cntnap1 (contactin associated protein-like 1)
- Dnah5 (dynein, axonemal, heavy chain 5)
- Elp2 (elongator acetyltransferase complex subunit 2)
- Gnptab (N-acetylglucosamine-1-phosphate transferase, alpha and beta subunits)
- Grid2 (glutamate receptor, ionotropic, delta 2)
- Jam3 (junction adhesion molecule 3)
- L1cam (L1 cell adhesion molecule)
- MORC2
- Opa1 (OPA1, mitochondrial dynamin like GTPase)
- Prkab1 (protein kinase, AMP-activated, beta 1 non-catalytic subunit)
- Prnp (prion protein)
- Smpd1 (sphingomyelin phosphodiesterase 1, acid lysosomal)
- Tubb4a (tubulin, beta 4A class IVA)
- Wwox (WW domain-containing oxidoreductase)

Set: Cerebellum Atrophy MP:0014185
